Gene set: Intracranial Hypertension
Species: Homo sapiens
Database: Enrichr library Rare Diseases GeneRIF Gene Lists
Set type: genes associated with a disease
Resource: https://www.ncbi.nlm.nih.gov/gene/about-generif

Genes (108):
- ADAM12 (ADAM metallopeptidase domain 12)
- SELP (selectin P)
- MIR29A (microRNA 29a)
- HGF (hepatocyte growth factor)
- CD34 (CD34 molecule)
- MIR16-2 (microRNA 16-2)
- CCL5 (C-C motif chemokine ligand 5)
- PTGDS (prostaglandin D2 synthase)
- PROS1 (protein S)
- F5 (coagulation factor V)
- VEGFA (vascular endothelial growth factor A)
- TGFB1 (transforming growth factor beta 1)
- RNF213 (ring finger protein 213)
- COMT (catechol-O-methyltransferase)
- BRCC3 (BRCA1/BRCA2-containing complex subunit 3)
- APP (amyloid beta precursor protein)
- EDNRA (endothelin receptor type A)
- AGT (angiotensinogen)
- USF1 (upstream transcription factor 1)
- MMP2 (matrix metallopeptidase 2)
- IL1B (interleukin 1 beta)
- CTC1 (CST telomere replication complex component 1)
- IGF1R (insulin like growth factor 1 receptor)
- TNF (tumor necrosis factor)
- LIPG (lipase G, endothelial type)
- P2RY12 (purinergic receptor P2Y12)
- HSD11B1 (hydroxysteroid 11-beta dehydrogenase 1)
- CBS (cystathionine beta-synthase)
- GP1BA (glycoprotein Ib platelet subunit alpha)
- HP (haptoglobin)
- IL6 (interleukin 6)
- TOX (thymocyte selection associated high mobility group box)
- SRCAP (Snf2 related CREBBP activator protein)
- INSR (insulin receptor)
- MIR16-1 (microRNA 16-1)
- COL3A1 (collagen type III alpha 1 chain)
- SLC6A4 (solute carrier family 6 member 4)
- ADIPOQ (adiponectin, C1Q and collagen domain containing)
- EEF2 (eukaryotic translation elongation factor 2)
- AQP1 (aquaporin 1 (Colton blood group))
- TNFSF4 (TNF superfamily member 4)
- ROS1 (ROS proto-oncogene 1, receptor tyrosine kinase)
- F2 (coagulation factor II, thrombin)
- HMGB1 (high mobility group box 1)
- ALOX5 (arachidonate 5-lipoxygenase)
- ALOX5AP (arachidonate 5-lipoxygenase activating protein)
- IFNG (interferon gamma)
- ROCK1 (Rho associated coiled-coil containing protein kinase 1)
- HES7 (hes family bHLH transcription factor 7)
- PROP1 (PROP paired-like homeobox 1)
- SH3PXD2B (SH3 and PX domains 2B)
- EDN1 (endothelin 1)
- NOS3 (nitric oxide synthase 3)
- SLC2A9 (solute carrier family 2 member 9)
- PHLDA1 (pleckstrin homology like domain family A member 1)
- MTAP (methylthioadenosine phosphorylase)
- LOX (lysyl oxidase)
- MIR4521 (microRNA 4521)
- ACTA2 (actin alpha 2, smooth muscle)
- DARS2 (aspartyl-tRNA synthetase 2, mitochondrial)
- CXCL10 (C-X-C motif chemokine ligand 10)
- REN (renin)
- CYBA (cytochrome b-245 alpha chain)
- CYP11B2 (cytochrome P450 family 11 subfamily B member 2)
- MIRLET7B (microRNA let-7b)
- APOE (apolipoprotein E)
- EGFR (epidermal growth factor receptor)
- SELE (selectin E)
- ACE (angiotensin I converting enzyme)
- ADD1 (adducin 1)
- MMP12 (matrix metallopeptidase 12)
- FABP2 (fatty acid binding protein 2)
- SOX17 (SRY-box transcription factor 17)
- LIMK1 (LIM domain kinase 1)
- IDH1 (isocitrate dehydrogenase (NADP(+)) 1)
- MIR25 (microRNA 25)
- ADAM17 (ADAM metallopeptidase domain 17)
- IL4 (interleukin 4)
- ENG (endoglin)
- LGALS2 (galectin 2)
- MPO (myeloperoxidase)
- NFE2L2 (NFE2 like bZIP transcription factor 2)
- IL10 (interleukin 10)
- BRAF (B-Raf proto-oncogene, serine/threonine kinase)
- PDE4D (phosphodiesterase 4D)
- MIR30A (microRNA 30a)
- MMP9 (matrix metallopeptidase 9)
- AGTR1 (angiotensin II receptor type 1)
- ABCA1 (ATP binding cassette subfamily A member 1)
- NPPB (natriuretic peptide B)
- HFE (homeostatic iron regulator)
- RNLS (renalase, FAD dependent amine oxidase)
- FGFR3 (fibroblast growth factor receptor 3)
- ITGB2 (integrin subunit beta 2)
- GANAB (glucosidase II alpha subunit)
- RPS21 (ribosomal protein S21)
- ROCK2 (Rho associated coiled-coil containing protein kinase 2)
- CCL11 (C-C motif chemokine ligand 11)
- AQP4 (aquaporin 4)
- PDX1 (pancreatic and duodenal homeobox 1)
- TRPC3 (transient receptor potential cation channel subfamily C member 3)
- DAB2IP (DAB2 interacting protein)
- FABP1 (fatty acid binding protein 1)
- ATP10D (ATPase phospholipid transporting 10D (putative))
- MTHFR (methylenetetrahydrofolate reductase)
- F12 (coagulation factor XII)
- NPPC (natriuretic peptide C)
- MIR126 (microRNA 126)
